microRNA set: CCUCCUC
Species: Homo sapiens
Database: miEAA, miRBase Seed family mature

microRNAs (1):
hsa-miR-5193
